# PMC1751079__F1

Organism: Homo sapiens
Source: Harmonizome dataset PFOCR Pathway Figure Associations 2023
Set type: pathway

Inhibitory signals of the Toll-like receptor (TLR)4-induced MyD88-dependent signaling pathway (Pathway Figure Optical Character Recognition, )

Genes (16):
- BCL3 (BCL3 transcription coactivator)
- CD14 (CD14 molecule)
- DUSP1 (dual specificity phosphatase 1)
- IRAK1 (interleukin 1 receptor associated kinase 1)
- IRAK2 (interleukin 1 receptor associated kinase 2)
- IRAK4 (interleukin 1 receptor associated kinase 4)
- MYD88 (MYD88 innate immune signal transduction adaptor)
- RAN (RAN, member RAS oncogene family)
- SIGIRR (single Ig and TIR domain containing)
- SOCS3 (suppressor of cytokine signaling 3)
- SP1 (Sp1 transcription factor)
- TLR4 (toll like receptor 4)
- TNF (tumor necrosis factor)
- TOLLIP (toll interacting protein)
- TRAF4 (TNF receptor associated factor 4)
- TRAF6 (TNF receptor associated factor 6)

Study: PMC1751079
Link: https://pfocr.wikipathways.org/figures/PMC1751079__F1.html
